prostatic bud formation
Rattus norvegicus, Gene Ontology annotations

The morphogenetic process in which a region of the fetal urogenital sinus epithelium is specified to become the prostate, resulting in prostate bud outgrowth.

Identifier: GO:0060513
Synonyms: primary prostate bud formation; prostate ductal budding; prostate gland formation
Parent terms: is a morphogenesis of embryonic epithelium; is a animal organ formation; is a morphogenesis of an epithelial bud; is a lateral sprouting from an epithelium; is a prostate gland epithelium morphogenesis
Aspect: biological process
Evidence codes: ISO sequence orthology

Genes annotated directly: acts upstream of or within, ISO (4):
Fgf10, Gli2, Nog, Tp63
